Transcription factor: ZNF517 (zinc finger protein 517)
Species: Homo sapiens
Database: ChEA3 tissue library, fibroblast
Content: genes co-expressed with the factor in samples of this tissue

Co-expressed genes (300):
BSND, MARCHF9, GPR173, FCSK, IL12RB1, LHFPL5, SH2D6, RP11-15J10.8, POM121L10P, PLEKHH2, AC105339.1, CFAP206, SPTB, TAS2R4, FAM74A4, HSPB3, CARNS1, RP4-654H19.2, RP11-112N23.1, RP11-848P1.9, COX5BP2, RPL37P2, DNAJB7, ASB9P1, PIWIL3,
RP11-613F7.1, EZH1, EFCAB6, RP3-455J7.3, SMIM5, RP11-749H20.3, RPL7P13, MSANTD1, MAPT, KANK3, NOS2P3, ARPC3P1, KARS1P2, ZNF843, DNAJC1, DTWD2, RPS7P14, CDH18, OPRD1, RP11-646I19.1, DUXAP7, SCART1, NACAD, RPS23P8, LPO,
HNRNPA3P4, RP11-84O12.2, KAT6A, RASAL1, STAT2, SCN11A, ZDHHC8BP, GAREM2, GAPDHP33, ABHD1, UGT2A1, ITGB8, ACTBP6, PIGPP3, AC097463.1, AC005154.7, RP11-22C11.1, TRIM60P19, RPL3P12, CEP126, NLRP8, CYP4F12, CTD-2193P3.1, HMGN2P28, UBQLNL,
C2orf80, NINL, GAPDHP28, YRDCP1, EEF1A1P2, PRRG4, PBOV1, RPL5P15, MZB1, ZNF169, HSD17B2, FAM227A, CRIP2, LILRA6, PLEKHM1P1, CROCCP2, FTLP5, RP11-204M4.1, RP13-619I2.2, BUD31P1, OR52H1, GGT6, RPL7P33, NUCKS1P1, MACROD2,
OVGP1, KCNK10, FBXO6, IYD, RP11-111F5.1, SH2D1A, SLC25A30, OR4A14P, PRSS3P2, EEF1A1P36, LRRD1, FAM171B, HRH4, VAV1, DHRS3, CCNQP1, ARNT, LRRC37B, CIROZ, ZNF345, CIMIP5, RP11-274B21.3, NR1I2, HOGA1, PTPN7,
TRPV1, RP11-438P9.1, RPL21P127, RP11-57C19.6, AC087499.4, NLRP12, ZC3H12D, DPYSL2, CCDC54, ZDHHC14, C1orf198, PLEKHH3, FTLP8, CREBRF, EEF1A1P26, RPL23AP74, RP11-50D9.1, RP11-466F5.6, AC110926.4, GEMIN2P2, C2orf81, STMND1, ATG14, NBPF17P, RP11-513D4.1,
STRC, RP11-18B3.3, RP11-178H8.3, ZC3H11B, TCF7L2, PRSS40A, IARS2P1, CFAP107, RP11-1018J11.1, EEF1A1P34, CATSPER2P1, ELMOD3, ABCA9, CLEC7A, UGT1A7, NANOGNBP2, C12orf76, DNM1, RGPD5, TRAF5, KLK10, GATAD1, NIPAL4, DNM1P46, RPL30P2,
STX1B, C2CD4A, LYL1, REDIC1, ADAMTS7P4, ONECUT3, ATXN1, MYL6BP1, RPS15AP27, PIGFP3, PADI4, AC104634.3, FUT2BP, CACTIN, CCDC57, ELP2, RP3-406A7.3, ZNF471, RP11-687F6.4, RP11-876N24.1, AP1B1P1, SDCBPP2, REV3L, FCRL2, FUT6,
VWA5B1, USP8P1, SRP72P2, AC240274.1, EEF1A1P25, EYS, ASPDH, CBX3P3, SERPINA10, AGMO, MTND2P19, CYP46A1, RPL31P50, CTC-457E21.5, RPL15P1, TUBBP1, SMIM12, SGCG, TMIGD2, LRRC56, AKR1B1P8, SRGAP3, IL27, IFT172, ARHGAP15,
HYAL4, RP11-305M3.2, ABCA6, ZMAT1, AC067945.3, MED26, TMEM78, PRORY, SLC39A9, RERG, COL20A1, RP11-407P2.1, RP11-362F19.2, NR1I3, RPL7P8, GABRR3, SFTPB, RP11-176H8.1, PCDHGA8, ALDH1L1, CTD-2060F24.1, ARHGAP1, ATP1A4, TMEM105, MTHFD2P6,
RP11-278L15.6, GABRR1, NBPF19, GAPDHP74, AC110615.1, C6orf163, SLC35E1, VWC2, SLC14A2, IKZF3, ADAD2, SLC23A3, TRAPPC2, LILRB1, DNAJC19P1, GRK7, RPL3P8, CAGE1, NBPF12, ARRDC3, RP11-20O24.1, PARD6G, PINLYP, PTCHD1, CHP1,
TSPYL1, SIDT1, RPL5P1, KLHL10, RP11-9D8.1, CTNNA2, CNBD2, FGF7, TVP23BP1, PTEN, FAM47E, FNIP1, TASL, CTD-2073O6.1, CSNK1A1, GSTM2, CTD-2319I12.10, PACS2, RPS15P9, IL12B, FTLP2, APOF, TMPRSS4, LDHAL6CP, DEMA1
